# CG9609 (uncharacterized protein)

Organism: Drosophila melanogaster
Source: TransmiR v3, ChIP-seq

Level 1: binding at a predicted promoter (11):
- dme-bantam
- dme-mir-12
- dme-mir-184
- dme-mir-2493
- dme-mir-278
- dme-mir-283
- dme-mir-304
- dme-mir-4955
- dme-mir-4958
- dme-mir-9371
- dme-mir-967
